Organism: Homo sapiens
Source: Gene Ontology annotations
Aspect: biological process
Evidence codes: IDA direct assay; IEA electronic annotation

Genes annotated directly (1):
- SLC2A5 (solute carrier family 2 member 5): involved in, IDA PMID:8333543; IEA

GO term: fructose import across plasma membrane
The directed movement of fructose substance from outside of a cell, across the plasma membrane and into the cytosol.
Identifier: GO:1990539
Synonyms: fructose uptake
Parent terms: is a fructose transmembrane transport; is a hexose import across plasma membrane
